GO term: transmembrane ascorbate ferrireductase activity
Species: Bos taurus
Database: Gene Ontology annotations
Description: Oxidation of Fe(3+) to Fe(2+) on the outer side of a membrane coupled to the reduction of L-ascorbate to monodehydro-L-ascorbate radical on the inner side of a membrane. Electrons get transferred across the membrane during the reaction.
Identifier: GO:0140571
Synonyms: ascorbate-cytochrome b5 reductase activity; L-ascorbate-cytochrome-b5 reductase activity; L-ascorbate:ferricytochrome-b5 oxidoreductase activity
Parent terms: is a oxidoreduction-driven active transmembrane transporter activity; is a oxidoreductase activity, acting on metal ions
Aspect: molecular function
Evidence codes: IBA biological aspect of ancestor; IEA electronic annotation; ISS sequence or structural similarity

Genes annotated directly (5):
- CYB561 (cytochrome b561): enables, IEA; ISS
- CYB561A3 (cytochrome b561 family member A3): enables, IEA; ISS; IBA
- CYBRD1 (cytochrome b reductase 1): enables, IEA; IBA
- CYB561D1 (cytochrome b561 family member D1): enables, IEA
- CYB561D2 (cytochrome b561 family member D2): enables, IEA; ISS
